microRNA: cfa-miR-10a
Species: Canis lupus familiaris
Database: miRDB v6.0
Method: targets predicted by MirTarget, scored from 50 to 100; a score above 80 is most likely real

Predicted targets, score 80 to 90 (14):
- CCDC88A (coiled-coil domain containing 88A)
- PURG (purine rich element binding protein G)
- MAN2A2 (mannosidase alpha class 2A member 2)
- RB1CC1 (RB1 inducible coiled-coil 1)
- MAPRE1 (microtubule associated protein RP/EB family member 1)
- CRLF3 (cytokine receptor like factor 3)
- CNOT6 (CCR4-NOT transcription complex subunit 6)
- MAPKBP1 (mitogen-activated protein kinase binding protein 1)
- SPTY2D1 (SPT2 chromatin protein domain containing 1)
- SUMF1 (sulfatase modifying factor 1)
- ANKFY1 (ankyrin repeat and FYVE domain containing 1)
- PLN (phospholamban)
- AIMP1 (aminoacyl tRNA synthetase complex interacting multifunctional protein 1)
- ATP10D (ATPase phospholipid transporting 10D (putative))

Predicted targets, score 90 to 100 (11):
- PATL1 (PAT1 homolog 1, processing body mRNA decay factor)
- KRT28 (keratin 28)
- ZNF367 (zinc finger protein 367)
- ELOVL2 (ELOVL fatty acid elongase 2)
- CADM2 (cell adhesion molecule 2)
- TMEM65 (transmembrane protein 65)
- RTKN2 (rhotekin 2)
- ATPSCKMT (ATP synthase c subunit lysine N-methyltransferase)
- SSPN (sarcospan)
- SON (SON DNA and RNA binding protein)
- BDNF (brain derived neurotrophic factor)

Transcript models since retired from RefSeq, score 80 or more (56):
- XM_005622874
- XM_005624525
- XM_005624833
- XM_005626285
- XM_005627008
- XM_005627009
- XM_005627910
- XM_005627911
- XM_005627912
- XM_005627964
- XM_005627965
- XM_005627966
- XM_005628161
- XM_005628163
- XM_005628164
- XM_005628294
- XM_005629889
- XM_005630010
- XM_005632234
- XM_005633263
- XM_005633264
- XM_005633265
- XM_005633266
- XM_005637973
- XM_005638281
- XM_005638474
- XM_005638872
- XM_005640034
- XM_014106825
- XM_014109378
- XM_014109382
- XM_014109427
- XM_014113471
- XM_014113472
- XM_014113473
- XM_014113474
- XM_014113475
- XM_014113476
- XM_014115457
- XM_014115882
- XM_014116918
- XM_014117535
- XM_014118014
- XM_014118015
- XM_014118645
- XM_014118646
- XM_014118647
- XM_014122412
- XM_532002
- XM_535503
- XM_537432
- XM_539054
- XM_545633
- XM_545863
- XM_851678
- XM_851681
